Organism: Homo sapiens
Source: Human Reference Atlas ASCT+B tables
Organ: spleen
References: https://doi.org/10.1111/imm.12469; https://doi.org/10.1111/j.1365-2559.1986.tb02482.x; https://doi.org/10.1111/j.1365-2559.1985.tb02841.x; https://doi.org/10.1182/bloodadvances.2017015073; https://doi.org/10.1007/s00418-007-0320-8

Gene markers (3):
- CD34+
- PECAM1+
- vWF+

Protein markers (7):
- CD34+
- CD106+
- CD8-
- CD141-
- CD31+
- vWF+
- CD141+

Cell type: Splenic endothelial cell, spleen
Located in: Splenic Artery; Penicillar Arteriole; Arterial Capillary; Sheathed capillary of spleen; Splenic Vein; Red pulp venule of spleen; Spleen central arteriole; Inner Mantle Zone; Superficial Mantle Zone; Superficial Zone; Inner PALS; Spleen Trabecular Artery
